# spiral artery

Organism: Mus musculus
Source: Alliance of Genome Resources curated wild-type expression
Aspect: anatomical structure

Genes expressed here (5):
- Acta2 (actin alpha 2, smooth muscle, aorta): (TS28, immunohistochemistry) PMID:30301918; (TS28, immunohistochemistry) PMID:25446274
- Crim1 (cysteine rich transmembrane BMP regulator 1): (TS28, knock-in reporter) PMID:22225908
- Egfl7 (EGF-like domain 7): (TS28, RNA in situ) PMID:24751645
- Krt7 (keratin 7): (TS28, immunohistochemistry) PMID:37148985
- Plac1 (placental specific protein 1): (TS28, RNA in situ) PMID:29055961

Identifier: EMAPA:36612
Parent terms: is a artery; part of placenta
